Abnormal lymphocyte proliferation
Homo sapiens, Human Phenotype Ontology gene annotations

Any abnormality in the multiplication or reproduction of lymphocytes, which results in the expansion of a cell population.

Identifier: HP:0031378
Parent terms: is a Abnormal cell proliferation; is a Abnormal lymphocyte physiology
Child terms with annotated genes: Abnormal T cell proliferation (56); Abnormal B cell proliferation (1)

Genes with this phenotype in their diseases (2):
- IRF4 (interferon regulatory factor 4): immunodeficiency 131 (OMIM:621097, 1/1)
- DEF6 (DEF6 guanine nucleotide exchange factor): immunodeficiency 87 and autoimmunity (OMIM:619573, 1/4)

Further genes annotated to more specific terms (57):
RNF31, CTPS1, RELB, RMRP, TGFB1, SLF2, DOCK2, PTPRC, RFXANK, CIITA, MGAT2, LCP2, WIPF1, PIK3CD, MALT1, KLHDC8B, LAT, CD3D, ITPR3, MAN2B2, WAS, IL7R, CD27, RFXAP, FOXN1,
MYD88, LIG1, CD3E, IKBKB, KNSTRN, NSMCE3, TNFRSF9, TTC7A, ZAP70, SYK, IL2RG, DCLRE1C, COPG1, CD247, MCM10, REL, EXTL3, IL2RA, MRTFA, RAG1, RAG2, PNP, RAC2, NHEJ1, STAT1,
AK2, BCL11B, JAK3, RFX5, CARD11, PGM3, RASGRP1
